CDKL5 (cyclin dependent kinase like 5)
Homo sapiens, KEA3, mentha library

Content: binding partners from mentha

Interacting proteins (19):
ABL1, CDH1, CDKL5, DHX16, DHX38, FYN, GPALPP1, GRB2, KLHL20, MACF1, MECP2, MGMT, MLH1, PRKG2, RABL6, SAR1B, SERPINB8, SKIC2, UBAP2
